Gene set: MP:0005630 increased lung weight
Species: Mus musculus
Database: Enrichr library MGI Mammalian Phenotype 2017
Set type: genes associated with a phenotype

Genes (19):
Ace2, Adgrf5, Csrp3, Gpc3, Gpi1, Grb10, Hey2, Hspb8, Kifap3, Klf3, Ldha, Nek6, Nfe2l2, Npc1, Npc2, Nr3c1, Pik3cb, Ppargc1a, Spp1
